Organism: Drosophila melanogaster
Source: FlyBase gene groups

N-terminal acetyltransferase catalytic subunits (NAT) (11):
- CG31730 (uncharacterized protein)
- Mnat9 (microtubule-associated Nat9)
- Naa20A (N(alpha)-acetyltransferase 20 A)
- Naa20B (N(alpha)-acetyltransferase 20 B)
- Naa30A (N(alpha)-acetyltransferase 30 A)
- Naa30B (N(alpha)-acetyltransferase 30 B)
- Naa40 (N(alpha)-acetyltransferase 40)
- Naa60 (N(alpha)-acetyltransferase 60)
- Naa80 (N(alpha)-acetyltransferase 80)
- san (separation anxiety)
- vnc (variable nurse cells)

N-terminal acetyltransferase auxiliary subunits (NAX) (3):
Naa15-16, Naa35, psidin

Gene group: N-terminal acetyltransferase subunits (NAA)
Identifier: FBgg0000655
Child terms with annotated genes: N-terminal acetyltransferase catalytic subunits (NAT) (11); N-terminal acetyltransferase auxiliary subunits (NAX) (3)
